GO term: cellular response to amino acid stimulus
Species: Gallus gallus
Database: Gene Ontology annotations
Description: Any process that results in a change in state or activity of a cell (in terms of movement, secretion, enzyme production, gene expression, etc.) as a result of an amino acid stimulus. An amino acid is a carboxylic acids containing one or more amino groups.
Identifier: GO:0071230
Synonyms: cellular response to amino acid
Parent terms: is a response to amino acid; is a cellular response to acid chemical
Child terms with annotated genes: cellular response to methionine (2); cellular response to L-leucine (12); cellular response to L-arginine (2)
Aspect: biological process
Evidence codes: IBA biological aspect of ancestor; IEA electronic annotation; ISS sequence or structural similarity

Genes annotated directly (4):
- CAPN2 (calpain 2): involved in, IEA; ISS
- RPTOR (regulatory associated protein of MTOR complex 1): involved in, IBA; IEA
- LAMTOR3 (late endosomal/lysosomal adaptor, MAPK and MTOR activator 3): involved in, IBA; IEA; ISS
- LAMTOR1 (late endosomal/lysosomal adaptor, MAPK and MTOR activator 1): involved in, IEA; IBA

Genes annotated directly: involved in, IEA (20):
- ATP6V0C (ATPase H+ transporting V0 subunit c)
- ATP6V0D1 (ATPase H+ transporting V0 subunit d1)
- ATP6V1A (ATPase H+ transporting V1 subunit A)
- ATP6V1D (ATPase H+ transporting V1 subunit D)
- CPEB3 (cytoplasmic polyadenylation element binding protein 3)
- CUL3 (cullin 3)
- GLRA1 (glycine receptor alpha 1)
- IPO5 (importin 5)
- KLHL22 (kelch like family member 22)
- LARS (leucyl-tRNA synthetase)
- MIR455 (microRNA 455)
- MTOR (mechanistic target of rapamycin)
- NEURL1 (neuralized E3 ubiquitin protein ligase 1)
- RBX1 (ring-box 1)
- RRAGA (Ras related GTP binding A)
- RRAGC (Ras related GTP binding C)
- RRAGD (Ras-related GTP binding D)
- SESN1 (sestrin 1)
- SESN2 (sestrin 2)
- SESN3 (sestrin 3)

Complexes and other annotated entities (2):
- Gga-Mir-455-v2_pre stem-loop: involved in, IEA
- Gga-Mir-455-v1_pre stem-loop: involved in, IEA

Further genes annotated to more specific terms (7):
- BMT2 (base methyltransferase of 25S rRNA 2 homolog)
- EP300 (E1A binding protein p300)
- GATSL2 (GATS protein like 2)
- GATSL3 (GATS protein like 3)
- SESN4 (sestrin 4)
- STAMBPL1 (STAM binding protein like 1)
- UBR1 (ubiquitin protein ligase E3 component n-recognin 1)
